GO term: structural constituent of egg coat
Species: Canis lupus familiaris
Database: Gene Ontology annotations
Description: The action of a molecule that contributes to the structural integrity of an egg coat. An egg coat is a specialized extracellular matrix that surrounds the ovum of animals. The egg coat provides structural support and can play an essential role in oogenesis, fertilization and early development.
Identifier: GO:0035804
Parent terms: is a extracellular matrix structural constituent
Aspect: molecular function
Evidence codes: IBA biological aspect of ancestor; IEA electronic annotation; ISS sequence or structural similarity

Genes annotated directly (3):
- ZP2 (zona pellucida glycoprotein 2): enables, IBA; IEA; ISS
- ZP3 (zona pellucida glycoprotein 3): enables, IBA; IEA; ISS
- ZP4 (zona pellucida glycoprotein 4): enables, IBA; IEA
